Term: ICD10:D51
Species: Homo sapiens
Database: DISEASES (Jensen lab), knowledge channel; confidence from 1 to 5

Genes annotated directly (1):
- TCN2 (transcobalamin 2): confidence 5, MedlinePlus
